Organism: Gallus gallus
Source: miRDB v6.0
Method: targets predicted by MirTarget, scored from 50 to 100; a score above 80 is most likely real

Predicted targets, score 80 to 90 (197):
MTMR8, FAM83D, ENPP4, CPLX2, USP48, HECTD2, SZRD1, SETMAR, SEPTIN5, DIPK1C, PICALM, MBP, DNMT1, SSH2, RASSF8, ADAMTS1, LRRFIP2, PRKCZ, INO80, CNTN4, SEH1L, ATF6B, PTPN14, GAB3, ADAM10,
SLF2, HSPA4L, XKR6, NPAT, BICC1, MAL2, GALNT13, STXBP5, RNF38, ZDHHC17, LRP4, CCNF, GYG1, PXDN, LRFN2, B4GALT5, CHD7, ROBO2, ASB10, ARL6IP1, GPC1, MEGF11, LRRC57, TGFBRAP1, ARNTL2,
SOCS5, ACAP3, ANXA8L1, IGF2BP3, KLHL9, PNRC1, NOBOX, PLEKHA5, ENTPD1, MTPAP, PRR16, MAFG, LOC101747587, USP6, LIPA, KANK3, TPRN, ATVR1, GPCPD1, SKP1, COL26A1, NUP210, BMP2K, TRAK1, UBP1,
VSTM2A, FBXL14, CBP3B4A, HECW2, SOX30, MFSD9, SLC26A9, PI4K2A, CA12, PRICKLE2, UBE2W, FYTTD1L, SELENOI2, TSHZ2, SLC25A29, GPR12, SPATA6, ADAMTS7, MIGA2, KCNG4, KIAA1671, ARHGEF45, VCL, QKI, PM20D1,
RC3H2, TMOD3, PHF3, AP1G1, LOC420294, CRAT, MAGI3, ALCAM, HSD3B7L, KIF1B, FAM107A, ADARB2, BRWD3, DUSP7, SGPL1, KDM7A, FAM234A, YPEL5, HLCS, ROCK1, NRAS, ADAMTS19, ALKBH5, PHC3, LOC101751279,
ADAMTS18, PREX2, NPTX2, NR4A3, ITGAV, EDA, EPS8L2, AGFG1, KPNA5, MSRB3, PITPNC1, HEATR5A, TBC1D8, VEGFRKDRL, LRCH1, NLRC5, PXK, ATXN7L1, ATE1, DET1, LOC101749641, PIK3CD, RNF219, PHRF1, ENC1,
CMTR1, DNAJC7, TOMM70, ZAR1L, C5orf24, KIAA1328, PPP1CB, LGALSL, KLF4, ZNRF1, RPH3AL, PNPLA6, MBOAT2, GLYR1, FECH, BCL11A, SNRK, SFXN2, ADAM23, AHR1A, ARF4, VAMP7, RBM24, PHPT1, RC3H1,
PI4KA, TFCP2L1, UBE2L3, WDR33, KIT, WHSC1, PGS1, RCOR3, MAPK11, ZBTB18, GUSB, ARHGAP45, CCBE1, CIMIP1, FAM222B, CARF, MOB4, ZC3H12C, AGO4, RAB12, CCDC88A, MXD1

Predicted targets, score 90 to 100 (162):
ABCC4, ABHD12, ABHD12B, ABL2, ADGRB3, AKAP1, ARFIP1, ARK2N, ARL8B, ARPP19, ARRDC3, ASB2, ASPM, ATM, ATP2A2, B4GALT6, BARHL2, BAZ2B, BLOC1S5, BOD1, BTAF1, BTBD3, CACHD1, CADM2, CAND1,
CBLB, CCDC6, CDC42SE2, CDK19, CLOCK, CLTA, CLUH, CNOT6, COL2A1, COL4A1, COL6A3, CTTNBP2NL, CYB5R4, CYTH3, DGKE, DGKQ, DLG2, DLGAP5, DLL1, DYNLL2, ELAVL2, ENTPD2L, ERRFI1, EVC2, FAM168B,
FBN1, FBXO21, FCHO2, FIGN, FMR1, FUT9, FXR1, GMFB, GPAM, GPR137C, GRID2, H2AFYMACROH2A1, HAGHL, HEG1, HIF1AN, HIVEP1, HOMER1, INFG, ING2, INPP5E, IRF1, ITGA11, ITSN2, KATNBL1, KIAA0232,
KIAA1217, KIF3A, KLF6, LCP1, LMLN, LRP2, LTBP1, LYSMD2, MAP3K9, MAT2B, MEOX2, MMD, MTMR10, MTMR12, MYH11, NAA15, NAALADL2, NPEPL1, NPTN, NRP1, NUFIP1, ONECUT2, OTUD4, PAPD4, PAX5,
PCDH9, PDIK1L, PHACTR2, PITPNM2, PNRC2, PRKAG2, PRPF4B, RAB14, RALBP1, RELCH, RFX7, RPS6KA6, RRAGD, SERINC3, SESTD1, SIK1, SLC24A3, SLC25A19, SLC26A4, SLC2A1, SLC35F2, SLC6A15, SMS, SNAP91, SNX27,
SOS2, STAM, STARD13, STK38, STXBP1, SYNJ1, TAF4, TBL1XR1, TFEB, TGFB2, TLL1, TM7SF3, TMC1, TMEM245, TMEM38B, TMEM9, TMSB4X, TNPO1, TNRC6C, UBE2D1, UBE2D3, UBR2, USP33, USP54, VPS37B,
VTI1A, WDR20, WDR47, WDR62, XPO4, YPEL1, YWHAB, ZCCHC2, ZDHHC15, ZDHHC23, ZFYVE26, ZMAT3

Transcript models since retired from RefSeq, score 80 or more (220):
XM_003641125 XM_004935234 XM_004935331 XM_004935375 XM_004936967 XM_004937324 XM_004938345 XM_004940143 XM_004940408 XM_004940455 XM_004941738 XM_004942242 XM_004942243 XM_004942633 XM_004942659 XM_004942764 XM_004944286 XM_004944356 XM_004945368 XM_004946370 XM_004946702 XM_004946704 XM_004949035 XM_015273111 XM_015273112
XM_015273113 XM_015273119 XM_015273120 XM_015274308 XM_015275241 XM_015275602 XM_015275671 XM_015275780 XM_015275979 XM_015276326 XM_015276328 XM_015276330 XM_015276716 XM_015277823 XM_015277824 XM_015278187 XM_015278513 XM_015278514 XM_015278515 XM_015278518 XM_015278520 XM_015278664 XM_015278701 XM_015278826 XM_015278951
XM_015279424 XM_015279477 XM_015279485 XM_015279534 XM_015279856 XM_015280086 XM_015280293 XM_015280453 XM_015280480 XM_015280834 XM_015281665 XM_015281729 XM_015281730 XM_015281731 XM_015281732 XM_015282028 XM_015282030 XM_015282033 XM_015282493 XM_015283526 XM_015283527 XM_015283886 XM_015284639 XM_015284640 XM_015284641
XM_015284642 XM_015284643 XM_015284644 XM_015284645 XM_015284647 XM_015284649 XM_015284650 XM_015284651 XM_015284652 XM_015284653 XM_015284654 XM_015284655 XM_015284656 XM_015284658 XM_015284659 XM_015284660 XM_015284661 XM_015284667 XM_015284687 XM_015284688 XM_015284689 XM_015284690 XM_015284757 XM_015284759 XM_015284760
XM_015284761 XM_015284762 XM_015284847 XM_015284848 XM_015284849 XM_015284850 XM_015284851 XM_015284853 XM_015285396 XM_015285474 XM_015286457 XM_015286718 XM_015286808 XM_015287341 XM_015287564 XM_015287628 XM_015287629 XM_015287760 XM_015287964 XM_015288010 XM_015288745 XM_015288966 XM_015289489 XM_015289564 XM_015289788
XM_015289832 XM_015289873 XM_015289957 XM_015290295 XM_015290532 XM_015290534 XM_015290535 XM_015290536 XM_015290537 XM_015290538 XM_015290539 XM_015290540 XM_015290541 XM_015290892 XM_015291426 XM_015291427 XM_015291491 XM_015291492 XM_015291688 XM_015291689 XM_015291691 XM_015291870 XM_015291876 XM_015291883 XM_015291886
XM_015291892 XM_015291896 XM_015291903 XM_015291912 XM_015291924 XM_015291932 XM_015291936 XM_015291953 XM_015291960 XM_015291980 XM_015291988 XM_015292024 XM_015292220 XM_015292235 XM_015292237 XM_015292238 XM_015292240 XM_015292241 XM_015292281 XM_015292286 XM_015292292 XM_015292470 XM_015293232 XM_015293331 XM_015293332
XM_015294014 XM_015294029 XM_015294488 XM_015294492 XM_015294493 XM_015294779 XM_015295430 XM_015295993 XM_015296103 XM_015296119 XM_015296529 XM_015296530 XM_015296531 XM_015297001 XM_015297719 XM_015298387 XM_015298528 XM_015298532 XM_015298535 XM_015298548 XM_015298556 XM_015298560 XM_015298564 XM_015298573 XM_015298594
XM_015298603 XM_015298609 XM_015298613 XM_015298618 XM_015298628 XM_015298948 XM_015298949 XM_015298950 XM_015299187 XM_015302242 XM_416018 XM_417224 XM_417811 XM_419877 XM_421228 XM_421853 XM_421946 XM_422725 XM_424482 XM_425297

microRNA: gga-miR-148a-3p
